Signature: Breast_Lin09_128genes
Species: Homo sapiens
Database: GeneSigDB
Description: Additional file 2. Probe sets on the pathways. The probe identifiers for the genes listed in the five breast cancer related pathways
Tissue: Breast
Study organism: Human
Platform: affy_U133A
Source paper: PMID 19695104, AF21

Genes (69):
- MDM2 (MDM2 proto-oncogene)
- SKP1 (S-phase kinase associated protein 1)
- TP53 (tumor protein p53)
- GSK3B (glycogen synthase kinase 3 beta)
- RBX1 (ring-box 1)
- SEC61A1 (SEC61 translocon subunit alpha 1)
- MYT1 (myelin transcription factor 1)
- CDKN2D (cyclin dependent kinase inhibitor 2D)
- FANCA (FA complementation group A)
- SKP2 (S-phase kinase associated protein 2)
- CHEK1 (checkpoint kinase 1)
- EP300 (EP300 lysine acetyltransferase)
- CCNB1 (cyclin B1)
- SMAD3 (SMAD family member 3)
- DHFR (dihydrofolate reductase)
- CDKN2A (cyclin dependent kinase inhibitor 2A)
- CDKN1B (cyclin dependent kinase inhibitor 1B)
- ATR (ATR checkpoint kinase)
- EDEM1 (ER degradation enhancing alpha-mannosidase like protein 1)
- ZNF276 (zinc finger protein 276)
- CCND1 (cyclin D1)
- NECAB3 (N-terminal EF-hand calcium binding protein 3)
- SFN (stratifin)
- MOGS (mannosyl-oligosaccharide glucosidase)
- CCNA1 (cyclin A1)
- ESR1 (estrogen receptor 1)
- PLK1 (polo like kinase 1)
- UGGT1 (UDP-glucose glycoprotein glucosyltransferase 1)
- CCNE1 (cyclin E1)
- SMURF1 (SMAD specific E3 ubiquitin protein ligase 1)
- UBE2I (ubiquitin conjugating enzyme E2 I)
- CDK2 (cyclin dependent kinase 2)
- FANCF (FA complementation group F)
- TGFB1 (transforming growth factor beta 1)
- TRIM25 (tripartite motif containing 25)
- GADD45A (growth arrest and DNA damage inducible alpha)
- WEE1 (WEE1 G2 checkpoint kinase)
- GANAB (glucosidase II alpha subunit)
- FBXO2 (F-box protein 2)
- MAN2A2 (mannosidase alpha class 2A member 2)
- CDK4 (cyclin dependent kinase 4)
- MTTP (microsomal triglyceride transfer protein)
- CCNB2 (cyclin B2)
- PCMTD2 (protein-L-isoaspartate (D-aspartate) O-methyltransferase domain containing 2)
- FANCC (FA complementation group C)
- CDC34 (cell division cycle 34, ubiquitin conjugating enzyme)
- CDKN2B (cyclin dependent kinase inhibitor 2B)
- BARD1 (BRCA1 associated RING domain 1)
- SAE1 (SUMO1 activating enzyme subunit 1)
- CDK1 (cyclin dependent kinase 1)
- FANCG (FA complementation group G)
- TFDP1 (transcription factor Dp-1)
- CDKN1A (cyclin dependent kinase inhibitor 1A)
- CDC25A (cell division cycle 25A)
- LEMD3 (LEM domain containing 3)
- FANCE (FA complementation group E)
- CDK6 (cyclin dependent kinase 6)
- BRCA1 (BRCA1 DNA repair associated)
- CHEK2 (checkpoint kinase 2)
- RPS6KA1 (ribosomal protein S6 kinase A1)
- CANX (calnexin)
- RASGRF1 (Ras protein specific guanine nucleotide releasing factor 1)
- PRKDC (protein kinase, DNA-activated, catalytic subunit)
- YWHAQ (tyrosine 3-monooxygenase/tryptophan 5-monooxygenase activation protein theta)
- YWHAH (tyrosine 3-monooxygenase/tryptophan 5-monooxygenase activation protein eta)
- HDAC9 (histone deacetylase 9)
- CUL1 (cullin 1)
- ELAC1 (elaC ribonuclease Z 1)
- RB1 (RB transcriptional corepressor 1)
